Organism: Pseudomonas aeruginosa PAO1
Source: Gene Ontology annotations
Aspect: molecular function
Evidence codes: IBA biological aspect of ancestor; IEA electronic annotation

Genes annotated directly (1):
- ftsJ (cell division protein FtsJ): enables, IBA; IEA

GO term: rRNA (uridine-2'-O-ribose)-methyltransferase activity
Catalysis of the reaction: a uridine in rRNA + S-adenosyl-L-methionine = a 2'-O-methyluridine in rRNA + S-adenosyl-L-homocysteine + H+.
Identifier: GO:0008650
Synonyms: rRNA (uridine-2'-O-)-methyltransferase activity
Parent terms: is a rRNA (uridine) methyltransferase activity; is a RNA 2'-O-methyltransferase activity
